Organism: Homo sapiens
Source: Enrichr library Jensen COMPARTMENTS (part 2 of 3)
Set type: proteins located in a subcellular compartment
Resource: http://compartments.jensenlab.org/

Genes, continued:
PDE4D, ATF2, FCHO1, ARHGEF33, ZNF569, TRIM45, DNMT3A, STXBP3, CALCOCO1, ENKD1, YBEY, ZFHX3, CHRAC1, PPID, ACD, HID1, ZNF438, TIMM13, DENND5A, STK32B, SUSD1, DOK4, POLR3D, HELZ, FOSL2,
URM1, SENP2, TBP, NME6, ZBTB37, FAM111B, MPP7, CDV3, AMDHD2, PDIA6, LSM12, LITAF, YWHAB, NFKBIE, FBXL8, TCHP, FKBP10, YKT6, MTURN, MRM3, TRIM29, BACH1, TGFA, DPEP1, SHMT2,
NANS, TRAF2, MINDY2, FERMT2, NGEF, GNAI2, NTSR1, SLC38A6, RFESD, DCBLD2, WEE2, APBB1, CCDC24, ECI2, USP7, ZNF76, CEMIP, RNF112, CLN6, ATP6V1E1, HMGCS1, REXO1, FOXA1, KCTD10, ZDBF2,
TDP2, SIRAL1, CTSH, DNAJC27, SLC16A2, ZNHIT2, TMEM150A, TFDP2, COBLL1, CLPX, MRPL55, TBCB, TRIM41, FAM120A, SORBS2, TP53BP1, UAP1L1, ID3, MED21, FUCA2, ETAA1, YWHAG, TPD52, GPR157, FAM222A,
MNAT1, SCG2, ETV7, ERI3, ZNF18, RHOBTB1, GPC6, IFI27L2, ZNF195, TTC4, RPL41, SLC30A5, ANKZF1, ERG, ZBTB14, CPA4, ABCC3, WRNIP1, GRK3, ARHGAP23, PDHB, ENTREP2, TRIM68, TOMM40, ODC1,
TRMO, ANKRD49, PRR7, CDC42EP2, TM2D3, LAPTM4B, KLHL35, METRNL, SLC7A6, MRPS28, NAB1, BICRAL, CISH, CSNK1E, IFT74, CCNK, COMT, PRPF19, PDCD11, HDAC7, CEP192, PRG4, FBXL6, TRIM8, SIRT2,
TFPI, NIBAN1, FBXL12, PRPF40B, PTPN11, AGBL3, ZFP69, MMACHC, FAM3C, MYOM3, SERBP1, ZBTB5, ZFP14, ADAMTSL4, RNMT, TRABD, PHB1, CEBPZ, ZG16B, C19orf44, CACUL1, TIAM2, NRBP2, CDK17, ARHGDIB,
CA13, ESF1, SYAP1, NAP1L4, ITPRIPL2, RTCB, ICAM1, CLIP1, PRMT9, FLCN, PYCR3, ANKRD13A, KIF4B, RET, ZC3H7A, HSBP1L1, SMCR8, SERPINE1, MYO6, ZSCAN31, CMTR1, TMPPE, UPF1, DCPH1, GPR107,
C10orf90, CTPS1, MAX, ADCY3, PHF20L1, RAB5C, TIGD7, MARCHF7, RIMKLA, URI1, NYAP2, EXOSC10, PHLPP2, MAN1A2, DLEC1, CALD1, GLIS3, PCOLCE2, FAM187A, PRDX4, DTL, DEF8, LSM11, IGF2BP3, HIVEP1,
PHACTR3, VPS13A, KHDC4, ANTKMT, PSMB3, GP1BA, ZNF786, WHAMM, P2RX6, GRIPAP1, HINT3, FLNA, DDX41, DHX38, ZNF16, RFX7, HNRNPK, CHD2, PHC3, SLC16A14, NLN, FNDC9, PRAG1, TRO, MANEA,
HHIP, EPN1, KNL1, AQP4, ALDH9A1, POT1, BKGD, JRKL, GRAMD2B, EDA, RARS2, FBXO9, TSPAN33, RRM1, SUCO, MRPL28, TAGLN, SOS2, MYC, EYA4, CASP6, HIVEP2, EIF3K, BRME1, DUS1L,
B4GALNT4, ITSN2, LRCH2, ROR1, SDF4, PRPSAP2, ULK4, VRK1, C20orf96, TLR5, OXCT1, MMP24, TASP1, PPP4R3B, PARPBP, TBC1D31, MEPCE, MEA1, SFN, G3BP1, SNX8, ANKS1A, STX16, C1orf74, GSPT2,
PALLD, CARD8, PDE12, RAB9A, LIG4, RFNG, FAM32A, KIAA0513, PID1, ARMC10, SLC4A7, GORAB, GSDME, TTC32, DMPK, SHFL, BRD4, SKIDA1, GCK, TSPAN15, ARMC6, YTHDC1, MBIP, MORN3, PLCB1,
RAB22A, BRCA1, KCTD6, MAP3K2, ZNF22, DDIAS, BUB3, SMAD4, RHOF, GAR1, RRAGC, UBE2QL1, ABTB2, SPRYD3, EDF1, HNRNPU, SMARCD1, MAU2, ATP8B4, NEIL1, GAL, MCRS1, SLIT2, POFUT1, ANKFY1,
EIF3M, MTPN, ATP6V1H, DUSP3, PARP14, FAM13B, CMPK2, PC, CD4, ZFTRAF1, DDX42, DBNDD1, CLMN, NIF3L1, CGRRF1, ROBO2, BLTP3B, ACTL6B, RBM15, ABHD13, UQCC3, KALRN, STRA6, MIEN1, CWC22,
YI025, ZNF275, PTX3, PSAT1, STAT1, ISM2, SMYD3, WDR77, LARP1B, CDK12, CFAP57, UBE2Z, MRPL54, TAF9B, PRR11, WDR75, OPA3, PTPN1, SMC1B, ACYP1, RHEB, GIP, CD207, SNAPC5, DAP,
THAP10, ABRACL, MAML1, SIAH1, WAPL, CENPU, TARS2, VPS41, NUDT16L1, ZFPL1, PDIA3, AHNAK2, TSHZ3, PLAT, PAPSS1, UQCC6, IFT172, SPAG9, CCDC61, CDC25A, CCDC8, RPS6KL1, RBFOX3, MAFK, DNAJC1,
ASIC4, CDC14A, TIPIN, TLN1, KANSL1L, ZNF282, SLAIN2, ENY2, TANK, SERPINB8, VEPH1, CRLF3, METTL15, EDNRA, ZC3H4, IL20RA, GTF2E2, INPPL1, ELFN2, DUSP6, DDX5, BTN3A1, VPS26A, IL37, ZNF503,
ID1, SPRY4, ATP11A, KLHL28, EPRS1, BICD1, HNRNPAB, CCDC146, CLTB, RNF6, PRIM1, PNPLA2, TRMT11, HIRIP3, CARS1, GGA2, SEPTIN2, GPI, PIMREG, SLC6A3, SLC25A13, SHANK1, ACLY, ZNF674, AGK,
STX5, BAG5, CCDC28A, CKAP5, THOC6, MTM1, GRB2, SDR39U1, CASC3, DYNC2I2, YES1, ZNF320, WFDC2, ZNF512B, NEGR1, RBBP8NL, DNPH1, PRKCH, PHB2, LPP, CAMK4, TFG, NOTCH3, NTRK3, STK40,
RAD51, NECAP1, PHAF1, AJM1, EIF5B, ATP10D, CORO2A, TAOK1, FBXO2, C9, CNKSR3, SINHCAF, BCAP31, C1orf226, GATAD2A, KDM1B, CDK1, CNOT1, DNTT, POLI, TBL1XR1, BMERB1, MEIOC, MAP1S, PRKCA,
BTBD8, GSTP1, CENPC, C11orf68, ARHGAP18, RBP2, ATP5F1B, MEAK7, GALK1, WBP4, KIF9, MYO1C, FAM193A, MRPS23, PPP1R2, EDC3, TERB2, BRAP, SIRT7, OSBPL1A, DNAJC8, ARHGEF9, MAPKAPK3, TFAP2B, H1-2,
DIAPH2, VCP, CD2, CBX1, PUM2, YAP1, SMAD9, SYNE2, SRP14, NDUFAF4, AP3B1, CLIP4, SNAPC3, BYSL, VSIG10, LMX1A, RFFL, IL1R2, BAAT, CXXC5, COX20, ANXA13, PDAP1, ZBTB48, SNIP1,
ZNF527, BCLAF1, NRP1, PPP1R8, ACMSD, B3GNT5, USP38, CCDC66, ERP29, LINGO2, VDR, SPATA31F1, MRPS34, SETD2, LAMA4, RAB29, NAE1, SPDL1, TTC19, P2RX4, SCAPER, FHIP2B, SPOCK2, CD99L2, APBA3,
IGSF23, AFF3, ZNF598, ZMYND8, EIF2AK2, LTAP1, UACA, TIMD4, ADHFE1, PITX1, LETM1, ANKRD42, PECR, PAX8, POM121C, GALNT6, ALG2, IQGAP1, MBOAT2, ELF2, CD276, MAP3K19, ELAC1, SATB2, SNX3,
ZNF251, MOSPD3, PAH, PRPF38B, TPRKB, TMEM138, ATXN10, ATXN7L2, NQO2, CCDC175, OTUD7B, KPTN, POLE, NOL10, CAMTA2, EPB41L3, GTF2A2, ACAA1, SYNRG, NTPCR, URGCP, PRSS21, OTUD3, OIP5, EIPR1,
PRP4K, C1GALT1C1, EIF2B3, CDKN2C, ZNF14, FAM169A, C2CD2, FAM3A, SNRPC, SLC35B2, COL5A2, FGFR4, FANCD2, C1orf56, RSBN1L, BAZ1A, ALAS1, CAPN15, ARPC2, TFEB, CES1, NUP58, RNF44, COQ8B, OSBPL8,
NFIX, RPL38, SPARC, BCAS2, GRB10, RTN3, RUFY2, NCK1, CS, PKP2, SLC38A9, WNT2, OAF, TMSB4X, APBA2, TUFM, NUP188, NOAZFP, UBXN4, NOL7, CHMP2B, KCTD4, PUS7L, ZMYM4, ANKEF1,
HIVEP3, EEF1B2, RPL22L1, ST7, POLR3B, MPP4, EXOSC8, LY96, TMEM45A, GNL3L, SPDEF, INO80C, SFR1, FAM174C, ZNF142, GOLGB1, C15orf40, PIAS1, EFHD2, MAD2L1BP, ERAP1, NSFL1C, EVL, NOVA1, INKA2,
SPATA6, ABCC8, SHD, ZNF654, RMI1, RGS7, PSEN2, PPP1R7, PRR33, MTMR3, IMPDH1, SLC25A48, PCLO, GPX2, JDP2, ZC3H8, MYD88, RABEP2, RPL3, ATP13A1, MED6, NONO, PTAFR, PPP4C, IMMP2L,
NARS2, NDUFS2, CGREF1, TMTC2, NIPSNAP2, MCM2, IRF3, RNFT1, CCM2, AMDHD1, RPP14, CCDC91, ACADS, USP25, MFGE8, FBN1, MSH6, GLT8D1, PFDN1, CHD6, GOLIM4, OGFOD1, BLM, TPK1, MRPL21,
TNFRSF10A, CRYBG3, C16orf46, PIK3R1, ACSL5, ADIPOR1, EIF3G, CYP2S1, NR1H4, CREB1, BZW1, SPATA20, LAMTOR1, MMAA, SLC25A3, ETHE1, OGDHL, VWA5A, RPL18, RNF214, CRACR2A, U2AF1, ALDOA, ZNF48, SCNM1,
MXRA7, TRADD, DNAJC13, POFUT3, ADK, RUNX3, CPN1, UTP15, FTH1, CTTNBP2NL, HSD17B11, E2F1, PSIP1, ADAMTS20, PGM1, ATP8B2, DLGAP5, CACNA2D3, SLC7A10, GALNT2, DDX17, ATP6AP1, KDM3A, RAPH1, TMTC1,
LYSMD3, PLCB2, PSMA6, APOO, RPL9, OTUD1, RAB6A, USP32, PAF1, ERBB2, SHARPIN, PTPA, KIF1C, TSC22D4, SHC2, CCDC106, WDR41, SLC35F6, SERTAD1, ZNF608, PDHX, N4BP3, NSUN3, HNRNPM, SPINT1,
MICU1, TPI1, FAM217B, EMD, ELAC2, TMEM79, CCSAP, BCDIN3D, FMNL2, TRIT1, UPP2, CRELD1, COPA, PTHLH, PTF1A, FBXO46, COPE, ZNF671, TDO2, HLX, UBR3, MAGEA1, AFAP1L1, SLC25A31, TEP1,
PHC2, KLHDC10, CEMIP2, CELF1, C17orf58, TMEM109, FGF1, PTPN18, C3, RBBP8, TSPAN12, RCOR3, WDR25, ZNF276, KCNQ5, KLHL8, ARSF, OSER1, MED13L, BUB1, DNTTIP1, GRN, CSTPP1, HARS1, GTF2H1,
WDR47, MCOLN1, TBC1D12, RPUSD1, USP5, AHSA2P, SDS, TCF20, SELENOK, IMPACT, MRPL4, CNRIP1, CCN4, DCAF4, AFDN, CBR3, LRRC8C, PLEKHG4B, GSDMC, CSTF2, GPRIN1, TRPT1, HNRNPH3, C2CD5, SMUG1,
ZNF580, DLAT, TSTD2, CRYZ, PTPN14, SPINDOC, CRTC1, CMTR2, LAD1, ACP5, MED29, SMIM8, SELENOF, YAE1, ZFPM1, TMEM68, NTMT2, YIPF3, SPSB3, GLCE, H3C10, ARRDC1-AS1, DIDO1, CEP295, SIPA1L1,
ZBED8, PDE8A, TGFBR3, KMT5C, PSPH, NDUFAF2, TMEFF2, DCAF1, SH3BGR, BCORL1, PCNP, C1orf159, ITIH1, KRT86, RAB11FIP1, KIAA1143, MMP16, TBX18, PRRC2B, MCF2L2, LNX2, DUS2, ATAD2, PGBD5, SPRING1,
IFT20, LSG1, SLC9A2, KIAA1586, VBP1, RRAS2, MRPL47, KIF18B, POU4F3, KMT2E, TSEN54, IGFBP3, CROCC, OCEL1, N4BP2L2, SEC23B, TRMT6, ARPC3, ATG5, ERICH1, ITGB1, ETNK1, BDH2, PLPP5, SLC45A4,
KCNS3, ACBD3, UQCC5, C3orf70, IGDCC4, ABR, LBP, BTG1, CYRIB, BIRC5, PGRMC1, ZNF280D, RWDD4, RAMP1, DOP1A, POLR3A, GARRE1, ZNF358, PBX1, ADAM2, RMND1, TMEM126A, ACVR1C, C1GALT1, GPN3,
ADAR, MAP3K7, R3HCC1L, USF1, ARL3, LARP4B, PDE4DIP, SRRT, LRGUK, REPIN1, CDS1, NOL8, ZFP36L1, TRAPPC14, BNIPL, PTPRN2, SLC12A8, CES4A, SCRN2, PPP1R3B, GCNT3, SREBF1, TBL2, DCT, IFNLR1,
MAPDA, ARL2, PEMT, TCN2, P4HB, PSMD9, ELP5, ZSCAN9, NEO1, MORN1, NFIC, TRAPPC9, LRRC71, CARS2, NKX6-1, C21orf58, RPS15, ADGRE5, IFT56, KCTD15, C5orf15, ITGB1BP2, SREK1, CCT5, MMRN2,
SF3B4, DST, TTC24, BICC1, SMCO4, CCDC12, LEF1, MYEF2, TSPAN14, TMEM87B, LGI3, NSF, SETD7, SOCS7, APLP2, GYPC, RPLP2, SUCLG2, ZDHHC12, ZSWIM1, RPS2, IKZF5, CALML5, PNPO, BRCC3,
SFMBT1, SLC15A1, RILPL2, NR2E1, ADAT1, PLIN3, CEP68, STK16, DYNLT1, POGK, TEX2, C6orf132, PANX1, MYO19, RNF14, CLMP, C1QC, SUPT20H, MRPL1, ZNF549, IRS2, TIPARP, HSPA9, RRAGB, GSKIP,
UNC45A, CGNL1, TELO2, TSC1, LOX, SFXN3, EFCAB7, PHC1, TBC1D2, EPC2, STOX1, MAGED2, IDE, WIPI2, N4BP1, RCCD1, GPRIN2, EVI2B, RGMB, MRPL52, TGFB3, ZNF354C, NIN, GUCY1B1, VPS37D,
HSD17B1, STAT3, SAP130, SKP2, DMP1, DCAF6, TSHZ1, WIZ, DENND4C, SNX2, DNAJC24, ZNF613, ANKRD1, COA5, CLCN3, SNW1, ATP6V1C1, BAG2, CCDC121, RPS6KA1, ARHGAP4, TRIB1, PI4K2B, PLA2G15, DNAJC22,
ASAP2, SEMA3A, SIMC1, IL12RB2, SLC44A2, ZNF655, GFOD1, CLIC4, NCBP2, RANBP6, PSMB1, PLEKHJ1, DBNDD2, NAIF1, SNAPC2, TSC2, ZNF329, ADAMTS19, SH3PXD2B, QTGAL, FOXC1, CD63, TSR3, CGAS, SENP8,
FGFR1OP2, FIBCD1, ATP6AP2, METTL9, STX6, CENPBD1P, SENP6, SLC25A20, CD55, MIX23, ADD1, TAF11, OSGEP, BARD1, TIGD4, NR1H3, ODAD2, PLD1, NOP58, TSEN34, ZSCAN12, HYCC1, PPIP5K2, TXNRD3, ZCCHC2,
SURF6, FMO3, TM2D2, MUL1, SMIM11, GAS1, ZRANB1, SENP1, FHIP1A, DPP7, ARL13B, CROT, SLC41A3, ALKBH4, GYG2, THBS2, MSL2, AQR, GPR183, HSF1, CHUK, ETV4, SLC4A3, AMBRA1, FAM43A,
SMOX, PTGES3, DSE, TXN, FCMR, LURAP1, ZMYND11, GNE, TTC21B, XRCC4, DHDH, DNMT1, NAA15, USP40, RAB11A, SEPTIN12, EPB41L5, SYMPK, NDRG1, CES2, C22orf46P, MRNIP, PPP4R1L, IFNGR1, USP31,
FCAR, SETDB1, SFXN5, TTI1, MCM7, MDFIC, RBM6, TRNT1, USP4, WDR35, QSOX1, TPBG, RARB, ALDH4A1, ADD3, HAT1, ARMH3, ADSL, GNPTG, MAPK3, METAP1, GFPT1, PMM1, ZNF687, EVI5L,
TARS1, CDK13, CTBS, FBXW9, CASD1, AXIN2, RECQL5, TIMM29, NCAPH, SLC46A1, U2AF2, DRAP1, SERTAD4, DUSP4, LETM2, ITPR1, PTPRJ, SNF8, MPND, MAF1, RFLNB, DDX18, C9orf43, ECI1, RPLP1,
CRY1, AGPAT5, ZNF135, ASS1, ABCA7, MAGI1, HBS1L, POGLUT2, CIAO3, MARVELD3, DOCK1, RFXANK, LRRC47, SMS, GYS1, SH2B3, PITPNC1, CMTM1, SRSF1, RAD23B, EAF1, GPR174, AK5, CACTIN, VPS35L,
SUPT4H1, HOXC6, ZNF446, ZNF646, EIF3D, TMEM268, ARHGEF18, PLTP, DNAJC28, H1-0, ASPDH, BRPF3, ARMCX5, SORBS3, CCDC32, PAN3, NDUFS3, JMY, LDOC1, SUCLA2, ARHGAP26, BEX4, LRRC46, CLBA1, CD83,
LRRC59, QARS, HDX, SGO1, MRPS9, PDIK1L, SNX30, CBLN3, TGOLN2, CAMK1, DARS2, CALB1, UAP1, SENP3, MLF2, LOH12CR2, THRAP3, PSMC3, RGP1, MRE11, STN1, SLC16A9, LRP5L, MANSC1, FKBP14,
IER2, NELFA, KIF17, TRAF6, SPATA2, GPR158, GRPEL1, ERMP1, SCPEP1, ZNF420, FBXL9P, UNC13B, MED9, KIAA1328, TTC31, TMEM170B, PALM3, PPTC7, CTHRC1, GRPEL2, EFNB3, FANCE, ADAMTS6, BBOF1, PNO1,
ACSL1, AMD1, BBX, MBTPS2, DNASE1L2, PEAK1, TRAF3, C1D, KAT8, LRRFIP2, TYMSOS, VIRMA, RNH1, CYSRT1, CDC42, C3orf38, TRMT2B, MSANTD4, IRF2BP2, SDC4, GTPBP8, DHX9, GAPVD1, EPS8, ANGPT4,
AGA, OTUD4, STAMBPL1, RHOT2, DNAH5, AFF4, VCPIP1, SLC9A1, APEX1, PUS1, PPP1R14A, MED28, PLD2, CCDC190, CCDC14, RLIM, SPTBN2, PRMT2, PPIL3, FOXN2, POTEJ, LPCAT4, DOLPP1, SMC4, CALN1,
BMF, IL20RB, CYLD, RIC8B, SPR, SEPTIN10, STK11, ACVR1B, ZFHX4, TMEM41B, MRPS30, PON3, RPS6KA5, POFUT4, DCAF7, PROSER1, MAGED1, IWS1, ODAD3, C1QBP, OBI1, LRRC14, MARF1, LMAN1, PRKCZ,
ZER1, NPDC1, PBK, MYO1B, WASHC3, IFTAP, PDZD8, C18orf54, AHR, DOLK, BICDL1, VPS26C, GIMAP8, HCFC1, SNX11, GOLGA1, FUZ, PAICS, CCDC57, GUF1, HMGB3, MAMDC4, ESPN, AAR2, NAPRT,
RAD51AP1, TRMT13, ARFGAP1, RAB1A, TXLNA, GFUS, SOX13, IFIT2, PDPR, HP1BP3, GTF3C6, PDLIM4, ZDHHC3, SNRK, RNF126, GLRX5, CRKL, FGL1, KDM6B, FTCD, SAP30BP, NHP2, TAGLN2, PSMC5, SMARCAD1,
CD46, CDC123, PSMD14, SPG21, TMEM237, TOPBP1, XKR9, RNF145, PDZRN3, PCGF2, GABPB2, PDE3A, POLA1, TADA3, HMGA1, LRRIQ3, BTF3, GSK3B, BRD1, DNAJA2, AS3MT, AKAP4, PSMA5, NARS1, QKI,
BCAN, MYH6, TSPOAP1, PLPPR2, ATR, RBFOX2, DSCC1, ILF2, LSR, NDFIP2, CEP250, TCEANC, MTA3, PNKD, ZNF384, RNASEH2A, TAF4B, JSRP1, ACAD9, USP16, MPZL1, UBE2F, NXN, HIF1A, LRRN1,
DOCK2, PKDCC, MUC1, PTPRZ1, ABCF2, CDX2, TMUB2, SLC12A4, SCO2, FASN, C14orf93, PIDD1, PITX2, PTRH2, MVB12A, PDCD2, SYNJ1, HRNR, ZCCHC4, MED8, PIP5KL1, SETD4, TFPT, TSPYL1, DENND1B,
GINM1, LCAT, THYN1, COL4A1, RAI14, NCOA5, EFNB1, ALG5, BICDL2, PPM1D, FSAF1, NSMCE4A, ASPN, ZNF140, PHF20, APOOL, WDR89, LHX1, ZNF589, SCOC, NASP, RPL7A, KRR1, GLCCI1, CERS3,
TGIF2LX, ZBTB43, MRM1, RPAP3, CCNB1, SETD5, ANKRD13C-DT, DHRS13, RGS16, CCDC102A, KPNA1, MIOS, ARPP21, MYO9A, PSMB7, ZNF44, SRSF4, RCN1, SIN3B, SYT2, PEX6, KCTD1, FRMD1, RPL5, HSPG2,
MTAP, MRPS5, EVC, ECE2, EFNB2, PCLAF, C18orf63, WWOX, EIF6, WDR18, CHN1, PAFAH1B1, ATAD2B, YBX1, USP13, ADM, LRRCC1, FAM221A, SLCO1B3, FAM185A, HOXA2, WAS, RBM5, OLA1, NAA38,
PIGP, SLC35E1, LRRC34, TMEM140, AFG1L, TRPM4, ZHX1, NUDT8, DPY19L3, FAF1, VPS37A, EFCAB14, THG1L, BICD2, TSPYL2, PRPF4, NFRKB, DNAJC7, TMEM17, FBXO34, EEIG1, BCL2L13, LRRC17, MAP3K20, HELQ,
NPM2, DNAJC2, PLA2G7, HGS, CNKSR2, ADCY9, ABCC4, WDR17, ZNF670, GLO1, LRRC69, RXYLT1, PYM1, MRPS14, TGFBR1, PPP2R5D, WDCP, POLN, HEATR1, FH, C19orf25, MEF2A, IKBIP, RABL3, COL11A1,
SRM, RPAP1, MAPK14, TMEM205, UBXN11, ZNF263, PCDHB5, U2SURP, BUD23, ALDH1L2, SH3GL1, SNAP29, PCOLCE, H3-3A, TSG101, ABHD2, SAMD4B, TGFB1I1, STX7, HTRA3, CEBPB, PCDHB2, AHCYL2, FARP1, RPP38,
DYNC1I2, DDX51, HES6, CHD7, WDR70, EVA1B, STARD7, BNIP3L, MTMR4, GALNT18, YWHAH, ZC3H7B, NSD2, GPKOW, PPP1CB, CHM, OSBPL2, DNAJB6, MON1B, DDAH1, STAC3, FBXO38, GSTK1, AP1AR, RAB1B,
OTOGL, PHTF2, TMT1B, ARHGAP22, CTDP1, C8orf33, NDE1, COQ3, FZR1, C6orf62, SLC22A23, RADX, REG1B, CALHM6, SERINC5, TTC3, ZMYND19, ZNF606, UBQLN2, EED, SF3B5, LGALS3BP, NSUN6, EEF1AKMT2, MYO5B,
SLC1A5, NUP37, CDCA5, HSPBP1, HSPA4L, STX2, MTSS2, TRRAP, CDK14, CIP2A, FTSJ3, KIFC2, MALSU1, TMEM186, NMBR, LZTFL1, MARCHF10, PSMD13, RRM2, OSBPL7, MTCH2, PATL1, ZNF484, ADPRHL1, GID8,
DGCR8, PJA1, WDR11, WBP1, UBA5, CPT1B, RFC4, INTS12, VPS53, AGO4, ZNF266, LLGL2, CD22, MRPL58, CYP20A1, FAM114A2, ZBED4, ZBED1, REEP4, SNRPA1, OXA1L, CWC27, TEX261, IRF2, PSMB4,
OTUD5, STAT4, DDA1, NUP88, SEC11C, DNAJC11, MDM2, TP53I3, TM4SF18, PCBP1, RBM47, ZNF207, HSP90B1, C3orf18, CSKMT, SNX1, KPNA3, E2F5, DAP3, FHOD1, NUP62, DHTKD1, IFT46, EXOC7, TOMM5,
LOC100506302, KLHL7, KIF3A, ARID1B, MPZL3, HEATR4, MED16, BCAR3, GPR156, BORCS7, SCLY, NINJ2, RIOK3, SLC35F2, ZGLP1, CHAC2, POLR2B, YRDC, ECT2, LRRC37B, REPS1, PRPF3, N4BP2, POLB, GTF2I,
RIPK2, ZMAT5, RHBDL1, PRNP, CNOT6L, PUM3, SRPRB, RMC1, ACOT7, PHF23, AJUBA, ZNF614, PROS1, DYNC1H1, CABIN1, SPRYD4, CAPNS1, AP2B1, CAT, OPHN1, GOPC, USF2, PPP4R4, TAMM41, IFT54,
NMT1, ANK2, EPHX4, IFT81, CUL9, GANAB, SVBP, AHNAK, COLGALT2, INSYN1, BCL6, CCDC125, BTBD10, ESAM, TSPAN18, FAM13C, TOR1A, PROK1, TIRAP, FAM117B, DHX40, YDJC, EMC8, GBP5, UBXN2B,
RAPGEF1, FZD6, ARHGAP33, PARP12, UNC5CL, LMNA, TWSG1, POLR1C, HECTD4, PTPRC, NHSL3, PDK2, ZNF346, SPRY2, SDHAF3, ORAI2, MLLT10, SIRT5, POU6F1, CTSZ, CTRL, VSIG4, MCL1, SLC4A2, ASMTL,
IGFLR1, OLFML3, CCN2, ESD, SNX32, GLT8D2, MS4A8, SREBF2, ZNF526, LRBA, RASSF8, ZNF782, PHTF1, JPH4, TMCC3, PCBP2, COL1A1, AZI2, CFAP68, PBDC1, UPF3A, RBBP6, BBS7, RAPGEFL1, CTSA,
CSTF3, SEC23IP, NT5C, SOX4, TMEM131L, ZRANB2, PHF7, PSRC1, VSIR, AGPAT4, CTDSP2, ALKBH3, DTX3L, SCRIB, TET1, ERMN, SMAGP, PLAA, CCDC141, TENT4A, SOAT1, BST2, SMARCAL1, THUMPD3, PRKCD,
VWA5B1, ARL6, MNMIP1, UBQLN1, BFSP1, ACACB, PIGN, DRG2, RCN2, SLC18B1, SMAD5, DMTF1, PEX39, TRPM2, PLEKHO2, PLB1, SMAD3, NELFCD, PDLIM5, PCDHAC2, PAFAH1B2, FBXW4, DEPDC7, DENR, PHLDA2,
SLC7A5, GPS1, CDKN2A, TP53, JTB, C11orf24, RALGAPB, LSS, METTL1, TRIM11, EFTUD2, CHMP2A, TMEM179B, ZNF415, DMAC2, IFT27, FAM161A, NEDD4, CPVL, KIAA0753, ABCB1, SAFB2, DRGX, NENF, TCP11L2,
ZNF445, RBM38, AMOTL2, SOS1, PXDNL, KARS1, KDM2A, MPP3, NPM1, ACTN4, ADAM11, NAXE, KIF19, SLF2, PDS5B, CCDC86, TBC1D5, MYBL1, RHPN2, C2CD2L, UBA2, KIAA0232, CDH3, CYB5B, MYOM2,
FCRLB, TPPP3, CDKN3, ATP6V0A1, DECR2, POLDIP3, PRRT3, GPSM2, RPUSD3, CUEDC2, PSMD10, ZNF521, NAALAD2, CCDC71, CDIPT, FBXL2, CITED4, LIG3, MKRN1, NCBP1, DRC12, SFXN2, MYLK, POLD3, RUSF1,
ORC2, C12orf60, PFKP, CTNNBL1, RPP30, BORCS5, PDCD4, SUN3, SYNE1, BRINP1, RIMS4, PLEKHG2, TALDO1, ARG1, SLC19A1, UROD, DOCK5, RABGGTB, GAS6, UNC45B, SLC35A2, SAFB, RAB32, ZNF181, TMEM175,
CASP1, TFF2, UFD1, NOSIP, RPGRIP1L, SAP30L, NANOS1, WDR36, STAP1, ZNF30, PNN, ECD, GINS2, RDM1, MEX3B, SMYD5, DYRK4, ZNF25, RNF141, STPG3, ARHGEF11, DERL3, SLC26A8, RNPEP, FSTL1,
RALGAPA2, NNT, CEP350, FYTTD1, TMEM184A, LPIN1, TNKS, SPAG7, LMCD1, NETO2, FOXO1, SGTA, TTC17, PASK, PES1, SPATA2L, CA9, MAST2, CHRD, PCGF3, BORCS6, HNRNPDL, CSRNP3, SMARCA5, ASF1B,
EPS8L2, PAK2, CCDC181, SAMD10, PROM1, LRRC10, PTPRO, TNFRSF12A, SDC2, WDR48, SMAD1, COG4, PLCE1, PMS2, SPTLC1, ZNF419, ORC1, TEX264, AKTIP, EXO5, FIS1, THSD1, EIF4ENIF1, NAA35, ARHGAP35,
PRICKLE2, LTBR, ZFP36, TBC1D19, DPYSL2, ZNF189, CACNB2, GGH, RPL32, TERF2IP, CALML4, DGKE, MFSD11, ZNF740, IL18BP, WDR93, SLC6A14, ALDH16A1, PLEKHG4, RNF114, MET, ZNF395, HIKESHI, RETREG3, EPS15,
PFKM, POLR3G, HDHD2, SLC24A1, DOK6, UBR5, PPFIA1, OCRL, TMEM176A, TRIM2, FANCG, EPS15L1, RABAC1, UGT8, SCNN1D, KAT2B, RBM33, TRIM25, CNPY4, TRIP4, PLEKHM3, OTC, TSLIG3C, SPC24, CTTNBP2,
ALDOC, RAB23, DCP2, ZBTB8A, ANAPC13, LAGE3, KIF5C, OMG, IGSF10, ZBTB1, RUNDC1, JADE2, ANKS6, UXT, AKIRIN1, DZIP1L, ABCC6, FBXL4, QRICH1, APBB2, EIF2B5, ACADM, DESI1, NCOA3, LDLRAD3,
OBSCN, ATP6V1D, LRSAM1, VPS37C, SF3A3, USO1, SETD9, KDM4A, YLPM1, CRMP1, MAPK15, DYNC1LI2, SELENBP1, TUSC2, NIFK, SH3GLB1, DHX30, SGO2, PTGES2, LACTB2, SORT1, ISYNA1, USPL1, FAM131C, PCYT2,
SGCG, ATP5PD, SENP5, ATP5PO, HMMR, DYNC2H1, ALG14, GRSF1, UHRF2, PYGO2, CREB3, NDUFS1, EZH1, ZC4H2, THAP3, MLH1, LUZP1, METTL27, CDK19, ANKRD13B, FABP2, SURF2, RABGAP1L, CASTOR1, UBIAD1,
SCYL1, XIRP1, TICRR, LGALS1, FCF1, PEX1, ATP7A, PPP2R1A, MAB21L4, PCYT1A, TENT5A, TRIOBP, ELK1, IRF8, ATF3, SZT2, SLC66A1, BCAP29, RAB3GAP1, GPRASP3, RPS20, CDT1, SLC37A1, A8MUH5, ZNF875,
TMEM63C, B4GALT3, SUGP2, VRK2, HYCC2, CFAP107, FGD3, PPP1R37, TBCE, DUSP18, DKK1, AAK1, ZNF695, LOXL2, ITFG2, SNRPB2, PRDM10, FAM177A1, EZHIP, FBXO22, GTF3C1, FSIP1, FBXO21, NDUFS4, TMEM87A,
IPO7, STAG2, NXPE3, RFC2, RSL24D1, TCF4, MDH1, ANKRD34C, CBX7, IRF4, ERICH4, PLPP4, ZNF317, KRTAP25-1, MPHOSPH6, ZFP90, SV2A, ACTL6A, REC8, RPL13A, HNRNPR, FEZ2, PNMA8A, CDK5, CLPP,
ZNF749, HDAC4, ENSA, ANXA5, EDN1, IGFBP7, TEX15, ZSWIM7, UBR1, TMOD2, ING1, CTDSPL2, DDX52, VPS8, SLC3A2, TCEAL8, TEX9, SLC38A10, SSBP1, RTN2, ACTN2, FAM151A, TOMM20, COQ10B, PARK7,
HOXD3, SCFD1, RNF8, ATF1, RTCA, FBXO11, INTS1, CERCAM, ZNF470, ATOX1, SEPHS1, GID4, SFXN4, A1CF, ATRN, VILL, RMND5A, POLR2G, BAIAP2L1, NR2F1, IER3IP1, NMI, CBL, STAM2, ZNF582,
CCDC6, ZC3H13, FZD2, CALM1, VGLL4, CD99, POPDC3, SMARCC2, NGFR, ZBTB25, SULT2B1, PNISR, WDR45B, NR4A1, GLOD5, CLCC1, ERCC1, WASF1, PYGB, AARS2, RPL26, SLC31A2, PODXL, CABLES2, DCPS,
P4HA2, PARP10, PPP1R3F, DTX3, MACROH2A2, ATXN3L, PYGL, PRMT2IP, TMOD1, NCSTN, PRPF8, TSEN15, DLST, MMS22L, HDAC9, KRT23, SSB, USP2, PHLDB1, ASPRV1, SYT14, SEC24B, FGD6, SHROOM1, MACIR,
SPATA17, VDAC1, NEK7, CHMP5, IFT25, TMEM201, OGG1, CPSF6, EMC3, TTC7B, RPP40, TRDMT1, TJP1, OCLN, SLITRK3, SLC4A1AP, ARNT2, SLC2A13, ZBTB7A, C18orf32, IGF2R, BNIP3, PDXDC1, WWC1, MAEA,
SSH1, ELL3, NUP35, GMPPA, F11R, HIP1R, IFT43, EML1, RRS1, ZIC4, FXYD6, EIF4H, PKNOX2, SLC25A36, KLC2, XPO1, RANBP9, LAX1, UBR4, SHOC1, CENPB, CDHR3, CORO6, TAF7, SPART,
CHST3, TRAF7, KICS2, UBL7, CSGALNACT2, PP2D1, CCDC25, RASL11A, HOXC5, KEAP1, ANKRD24, H2BW2, GRAMD1A, DLG3, ACOT8, ZMIZ2, CTDSPL, WDR26, MPDU1, NCAPD2, PHYHD1, FABP7, ZNF222, RSPH1, UCHL1,
GPATCH8, RNPS1, TWF1, SLC26A6, KCNC2, ADORA1, BRWD1, NOM1, TET2, ARHGAP11A, DNTTIP2, CTH, SVIL, SLC25A22, SNRPD3, TRIM3, TACC1, SLC25A26, CEP83, EZR, XRN2, TMEM126B, VWCE, CPT1A, CNPY3,
ERLIN1, TMEM266, ZNF277, IFRD2, GABPA, ERCC3, SIGLEC10, SPATS2L, DENND4B, YPEL5, LRRC28, IL13RA2, CENPN, S100A12, CRNN, ABHD8, MORC3, SLC15A3, ZNF609, DNAJA1, QNG1, BRIP1, ZIC1, PRKCSH, BMAL2,
SPATA12, GOLPH3L, BCO1, TMEM184C, ZNF331, DDX23, GOLGA2, ZNF318, ACBD5, TYW3, PRDM1, JUN, PCMT1, BAIAP2, TECR, NUDCD1, NFE2L3, ATP23, SAGE1, FAM174A, SRRD, PCED1A, NME7, PGF, MARCHF1,
TBCC, EP300, CDC42EP3, WDR54, ERCC6L, RCAN3, RCHY1, SPATA7, ZNF341, ABITRAM, RNF32-DT, ODF2, ZNF233, ZNF83, MSI1, URB2, RALBP1, GLIPR2, TANC1, CAPN14, ACIN1, ACSS2, SRRM1, NSRP1, CLIC3,
GPR34, GPR17, QSER1, GNMT, FBXW5, PIGX, SNX14, ZSCAN32, BBS4, PCNX2, NDUFB6, ERH, FYRD1, ANKRD45, DDX24, RPL13, EHBP1L1, MMP15, VTA1, SP1, STPG1, SH3BP2, STK17B, PSMF1, SMPD2,
ENGASE, CAD, PNPLA8, OGFOD2, ROCK2, ATP2B3, INPP1, ZFYVE28, KIAA1958, TRIM65, GTF3A, PGM2, CAPN6, BIRC3, TFB2M, TSLIG3B, LONP1, LSM1, CCDC159, ENO3, POGZ, ZBED5, C9orf72, SLTM, THOP1,
UBE4A, RNF121, CDYL, DDX31, RRP1, ADGB, MPST, TIMM8A, RPL36, PSMB10, FAM219A, ZC2HC1C, BET1L, OGFRL1, COG7, TERF2, TP53I11, THUMPD1, ZNF81, SNX16, RBM7, SLIRP, TMC3, ZNF2, CARD10,
MYOG, MECP2, SV2C, ZNF205, ACSBG2, HSPA4, RRP12, TNFRSF13C, MT-CO3, USP37, NAPG, CASP4, DTYMK, CHMP7, SRPK1, SNX21, CIB2, EPB41, LYPLAL1, IFT38, ENTREP3, C2orf80, IRF1, C1QTNF6, INVS

Gene list: cellular component
